GJB1 (Homo sapiens): relations recorded in curated interaction databases

GJB1 interacts with APOL3 (IntAct/BioGRID) [PMID 32296183]; APP (BioGRID) [PMID 21832049]; ATF2 (BIND) [PMID 15546613]; ATG16L1 (BioGRID) [PMID 24705551]; ATG5 (BioGRID) [PMID 24705551]; BCL6 (BIND) [PMID 15531890]; BMP10 (IntAct/BioGRID) [PMID 32296183]; C1GALT1 (BioGRID) [PMID 32296183]; C2CD2L (IntAct/BioGRID) [PMID 32296183]; C3orf52 (IntAct/BioGRID) [PMID 32296183]; CALM1 (BioGRID/HPRD) [PMID 10852921, 30401746]; CALM2 (BioGRID/HPRD) [PMID 10852921, 30401746]; CALM3 (BioGRID/HPRD) [PMID 10852921, 30401746]; CANX (BioGRID) [PMID 30737405]; CAV1 (BioGRID) [PMID 11980479]; CD37 (IntAct/BioGRID) [PMID 32296183]; CD79A (IntAct/BioGRID) [PMID 32296183]; CD81 (IntAct) [PMID 32900848]; CDIPT (IntAct/BioGRID) [PMID 32296183]; CLEC7A (IntAct/BioGRID) [PMID 32296183]; CMTM3 (IntAct/BioGRID) [PMID 32296183]; CMTM5 (IntAct/BioGRID) [PMID 32296183]; CNST (BioGRID) [PMID 19864490]; COMT (IntAct/BioGRID) [PMID 32296183]; CORO1B (BioGRID) [PMID 30737405].
GJB1 interacts with CREBBP (BIND) [PMID 15616580]; CTXN3 (IntAct/BioGRID) [PMID 32296183]; CXCL9 (IntAct/BioGRID) [PMID 32296183]; DLG1 (BioGRID) [PMID 30401746]; DLST (BioGRID) [PMID 30737405]; DNAJB11 (BioGRID) [PMID 30737405]; E2F1 (BIND) [PMID 11799066, 11799067]; E2F4 (BIND) [PMID 11799066, 11799067, 15525513, 15782160]; EFNA5 (IntAct/BioGRID) [PMID 32296183]; EGFR (BioGRID) [PMID 30401746]; ELP3 (BIND) [PMID 15616580]; EMC10 (BioGRID) [PMID 30737405]; EMC4 (BioGRID) [PMID 30737405]; EMP3 (IntAct/BioGRID) [PMID 32296183]; EPHA1 (BioGRID) [PMID 30401746]; EPHB1 (BioGRID) [PMID 30401746]; FOXO3 (BIND) [PMID 15084260]; GJB2 (IntAct/BioGRID/HPRD) [PMID 9592087, 32296183]; GLP1R (BioGRID) [PMID 28597972]; GPR25 (IntAct/BioGRID) [PMID 32296183]; H3-3A (BIND) [PMID 15616580]; H3-3B (BIND) [PMID 15616580]; H3-4 (BIND) [PMID 16025112]; H4C1 (BIND) [PMID 15616580]; H4C11 (BIND) [PMID 15616580].
GJB1 interacts with H4C12 (BIND) [PMID 15616580]; H4C13 (BIND) [PMID 15616580]; H4C14 (BIND) [PMID 15616580]; H4C15 (BIND) [PMID 15616580]; H4C16 (BIND) [PMID 15616580]; H4C2 (BIND) [PMID 15616580]; H4C3 (BIND) [PMID 15616580]; H4C4 (BIND) [PMID 15616580]; H4C5 (BIND) [PMID 15616580]; H4C6 (BIND) [PMID 15616580]; H4C8 (BIND) [PMID 15616580]; H4C9 (BIND) [PMID 15616580]; HNF1A (BIND) [PMID 14988562]; HNF4A (BIND) [PMID 14988562]; HNRNPH1 (BioGRID) [PMID 30737405]; HSPA5 (BioGRID) [PMID 30737405]; IER3IP1 (IntAct/BioGRID) [PMID 32296183]; ITGAM (IntAct/BioGRID) [PMID 32296183]; JUN (BIND) [PMID 15546613]; JUP (BioGRID) [PMID 7971964]; KGD4 (BioGRID) [PMID 30737405]; KMT2A (BIND) [PMID 15960974]; LAT (IntAct/BioGRID) [PMID 32296183]; LHFPL2 (IntAct/BioGRID) [PMID 32296183]; MAL (IntAct/BioGRID) [PMID 32296183].
GJB1 interacts with MAL2 (IntAct/BioGRID) [PMID 32296183]; MAML1 (BioGRID) [PMID 30737405]; MFF (IntAct/BioGRID) [PMID 32296183]; MRPL30 (BioGRID) [PMID 30737405]; MS4A13 (IntAct/BioGRID) [PMID 32296183]; MSI2 (BioGRID) [PMID 30737405]; MST1R (BioGRID) [PMID 30401746]; MYC (BIND) [PMID 12857727]; NCOR1 (BIND) [PMID 15531890]; NCOR2 (BIND) [PMID 15531890]; NDUFB11 (IntAct/BioGRID) [PMID 32296183]; NIPAL4 (IntAct/BioGRID) [PMID 32296183]; OCLN (BioGRID/HPRD) [PMID 10581193]; OGDH (BioGRID) [PMID 30737405]; OGDHL (BioGRID) [PMID 30737405]; ONECUT1 (BIND) [PMID 14988562]; PITX1 (BIND) [PMID 15960973]; PRKACA (HPRD) [PMID 8390988]; PRKCA (HPRD) [PMID 8390988]; PTPN2 (BioGRID) [PMID 30401746]; PTPN9 (IntAct/BioGRID) [PMID 32296183]; RBL2 (BIND) [PMID 15525513]; RTP2 (IntAct/BioGRID) [PMID 32296183]; SCD (IntAct/BioGRID) [PMID 32296183]; SERTM1 (IntAct/BioGRID) [PMID 32296183].
GJB1 interacts with SLC12A7 (IntAct/BioGRID) [PMID 32296183]; SMARCA4 (BIND) [PMID 15616580]; SMARCA5 (BIND) [PMID 15616580]; SP1 (BIND) [PMID 15550242]; SRC (BIND/HPRD) [PMID 15782139]; SSRP1 (BIND) [PMID 15616580]; STAT5A (BIND) [PMID 15735688]; STX8 (IntAct/BioGRID) [PMID 32296183]; TEX264 (IntAct/BioGRID) [PMID 32296183]; TF (IntAct/BioGRID) [PMID 32296183]; TM4SF4 (IntAct/BioGRID) [PMID 32296183]; TMEM120B (IntAct/BioGRID) [PMID 32296183]; TMEM14C (IntAct/BioGRID) [PMID 32296183]; TMEM19 (IntAct/BioGRID) [PMID 32296183]; TMEM218 (IntAct/BioGRID) [PMID 32296183]; TMEM98 (IntAct/BioGRID) [PMID 32296183]; TP53 (BIND) [PMID 15735750, 15897882, 16009130]; UBQLN4 (BioGRID) [PMID 25583071]; UPK1B (IntAct/BioGRID) [PMID 32296183]; VEGFA (IntAct/BioGRID) [PMID 32296183]; VKORC1 (BioGRID) [PMID 21103663]; YIPF6 (IntAct/BioGRID) [PMID 32296183]; ZRANB1 (BioGRID) [PMID 35944360].